GO term: mitochondrial respiratory chain complex III assembly
Species: Drosophila melanogaster
Database: Gene Ontology annotations
Description: The aggregation, arrangement and bonding together of a set of components to form the cytochrome bc(1) complex (also known as ubiquinol-cytochrome c reductase), in the mitochondrial inner membrane.
Identifier: GO:0034551
Synonyms: mitochondrial cytochrome bc(1) complex assembly
Parent terms: is a respiratory chain complex III assembly; is a mitochondrial respiratory chain complex assembly
Aspect: biological process
Evidence codes: IBA biological aspect of ancestor; IEA electronic annotation; IGI genetic interaction; IMP mutant phenotype; ISS sequence or structural similarity

Genes annotated directly (9):
- Uqcc1 (Ubiquinol-cytochrome c reductase complex assembly factor 1): involved in, ISS; IBA
- Ttc19 (Tetratricopeptide repeat domain 19): involved in, IMP PMID:21278747; IEA; IBA
- CG30373 (uncharacterized protein): involved in, ISS; IBA
- CG15386 (uncharacterized protein): involved in, IEA; ISS
- CG34150 (uncharacterized protein): involved in, IEA; ISS; IBA
- sloth2 (sloth 2): involved in, IGI with sloth1 PMID:36346220; IEA; IBA
- CG46459 (uncharacterized protein): involved in, IBA
- sloth1 (sloth 1): involved in, IGI with sloth2 PMID:36346220
- Bcs1 (Bcs1 chaperone): involved in, IMP PMID:34274978; IBA; IEA
